Organism: Saccharomyces cerevisiae S288C
Source: Saccharomyces Genome Database phenotype annotations

Genes whose perturbation gives this phenotype (1):
- MIF2 (Mif2p): conditional, classical genetics, elevated temperature (35°C), reduced viability after treatment with hydroxyurea at 24 deg C and 35 deg C PMID:15795314

Phenotype: viability: decreased (hydroxyurea)
Parent terms: is a viability: decreased
